Organism: Mus musculus
Source: miEAA, miRTarBase mature

microRNAs (1):
- mmu-miR-124-3p

microRNA set: Rtn4rl1
